Organism: Homo sapiens
Source: miEAA, miRWalk GO mature

microRNAs (13):
- hsa-miR-423-3p
- hsa-let-7e-5p
- hsa-miR-335-5p
- hsa-miR-34a-5p
- hsa-miR-192-5p
- hsa-miR-96-5p
- hsa-miR-744-5p
- hsa-miR-320a-3p
- hsa-miR-26b-5p
- hsa-miR-1229-3p
- hsa-miR-93-3p
- hsa-miR-877-3p
- hsa-miR-27a-3p

microRNA set: GO0030676 rac guanyl nucleotide exchange factor activity
